Lymph, Embryos
Mus musculus, singleCellBase

Papers: The molecular anatomy of mammalian upper lip and primary palate fusion at single cell resolution
Tissue: Embryos

Markers, PMID 31118233 (2):
Prox1, Lyve1

Markers, PMID 31118233 (2):
Lyve1, Prox1
